protein serine/threonine kinase activity
Candida albicans SC5314, Gene Ontology annotations

Catalysis of the reactions: ATP + protein serine = ADP + protein serine phosphate, and ATP + protein threonine = ADP + protein threonine phosphate.

Identifier: GO:0004674
Parent terms: is a protein kinase activity
Child terms with annotated genes: calcium/calmodulin-dependent protein kinase activity (2); cyclic nucleotide-dependent protein kinase activity (2); cyclin-dependent protein serine/threonine kinase activity (6); eukaryotic translation initiation factor 2alpha kinase activity (1); MAP kinase activity (5); ribosomal protein S6 kinase activity (1); pyruvate dehydrogenase (acetyl-transferring) kinase activity (1); MAP kinase kinase kinase kinase activity (1); RNA polymerase II CTD heptapeptide repeat kinase activity (4); histone H3S10 kinase activity (1)
Aspect: molecular function
Evidence codes: IBA biological aspect of ancestor; IDA direct assay; IEA electronic annotation; IGI genetic interaction; IMP mutant phenotype; ISA sequence alignment; ISS sequence or structural similarity

Genes annotated directly (16):
- CAK1 (cyclin-dependent protein kinase-activating kinase): enables, IDA PMID:12084729; IBA
- CBK1 (serine/threonine protein kinase): enables, IGI with SGD:S000005105 PMID:18843050; ISS PMID:11889116; IBA
- CDC7 (serine/threonine protein kinase): enables, IMP PMID:27644158
- CKA1 (casein kinase 2 catalytic subunit): enables, ISS PMID:15813744; IBA
- CKA2 (casein kinase 2 catalytic subunit): enables, ISS PMID:15813744; IBA
- CLA4 (serine/threonine protein kinase): enables, IGI with SGD:S000000999, SGD:S000005242 PMID:9259554; ISS PMID:9259554; IBA
- DBF2 (serine/threonine-protein kinase): enables, ISA PMID:19460099; IBA
- PKC1 (protein kinase C): enables, IDA PMID:15302826; IBA
- PKH2 (serine/threonine protein kinase): enables, IMP PMID:37561787; IBA
- PKH3 (protein kinase): enables, IMP PMID:37561787; IEA; IBA
- RCK2 (serine/threonine protein kinase): enables, ISA PMID:18625027; IBA
- SAK1: enables, IMP PMID:28337802; IBA
- SKY1: enables, IMP PMID:37082713; IBA
- SKY2: enables, IMP PMID:37082713; IBA
- SNF1 (AMP-activated serine/threonine-protein kinase catalytic subunit): enables, IGI with SGD:S000002885 PMID:9393775; IBA
- SSN3 (cyclin-dependent serine/threonine protein kinase): enables, IMP PMID:34982775

Genes annotated directly: enables, IEA; IBA (11):
- CAALFM_C110950CA (protein kinase)
- CAALFM_C503150WA (serine/threonine protein kinase)
- CAALFM_C702220CA (uncharacterized protein)
- CST20 (mitogen-activated protein kinase kinase kinase kinase)
- GIN4 (protein kinase)
- HRK1 (putative serine/threonine protein kinase)
- KIN3 (serine/threonine protein kinase)
- MEC1 (protein kinase)
- RAD53 (serine/threonine/tyrosine protein kinase)
- RIM111
- SHA3 (putative serine/threonine protein kinase)

Genes annotated directly: enables, IEA (4):
RIO2, TPK2, KIN28, IPL1

Genes annotated directly: enables, IBA (46):
- DUN1 (serine/threonine protein kinase)
- AKL1 (serine/threonine protein kinase)
- KNS1 (serine/threonine protein kinase)
- HRR25 (serine/threonine protein kinase)
- CEK1 (mitogen-activated serine/threonine-protein kinase)
- CAALFM_C602190CA (serine/threonine/tyrosine protein kinase)
- YAK1 (serine/threonine protein kinase)
- FPK1
- PRK1 (serine/threonine protein kinase)
- KSP1 (putative serine/threonine protein kinase)
- RTK1
- BUD32
- SSK2 (mitogen-activated protein kinase kinase kinase)
- FUN31 (serine/threonine protein kinase)
- CAALFM_CR06040WA (serine/threonine protein kinase)
- ENV7
- HOG1 (mitogen-activated protein kinase)
- CDC5 (polo kinase)
- ATG1 (serine/threonine protein kinase)
- MPS1 (serine/threonine/tyrosine protein kinase)
- POM1
- CDC15 (serine/threonine protein kinase)
- TEL1 (DNA-binding protein kinase)
- FRK1
- CAALFM_C300790WA (serine/threonine protein kinase)
- NPR1 (serine/threonine protein kinase)
- SCH9 (serine/threonine protein kinase)
- CWR1
- CAALFM_C103470CA (putative serine/threonine protein kinase)
- CAALFM_C107640CA (uncharacterized protein)
- IME2 (protein kinase)
- CAALFM_C203760CA (protein kinase)
- CEK2 (Cek2p)
- CAALFM_C110280CA (uncharacterized protein)
- YPK1
- YCK22
- PRR2 (Prr2p)
- IRE1 (bifunctional endoribonuclease/protein kinase)
- RIM15 (protein kinase)
- CAALFM_C106360WA (putative protein kinase)
- PTK2 (protein kinase)
- HSL1 (protein kinase)
- TOR1 (phosphatidylinositol kinase-related protein kinase)
- YCK2 (serine/threonine protein kinase)
- VPS15 (ubiquitin-binding serine/threonine protein kinase)
- CAALFM_C207530CA (serine/threonine protein kinase)

Further genes annotated to more specific terms (11):
CDC28, TPK1, MKC1, CRK1, CSK1, CMK1, CMK2, PDK2, CAALFM_C302260CA, GCN2, PHO85
